Organism: Drosophila melanogaster
Source: Alliance of Genome Resources curated wild-type expression

Genes expressed here (12):
- Ank2 (Ankyrin 2): (embryonic stage 16, immunohistochemistry) PMID:18439406; (embryonic stage 17, immunohistochemistry) PMID:18439406
- aPKC (atypical protein kinase C): (third instar larval stage, immunohistochemistry) PMID:15157419
- baz (bazooka): (third instar larval stage, immunohistochemistry) PMID:15157419
- cac (cacophony): (third instar larval stage, protein expression) PMID:16537104
- cora (coracle): (third instar larval stage, RNA in situ) PMID:24951879; (third instar larval stage, immunohistochemistry) PMID:24951879
- Fas2 (Fasciclin 2): (third instar larval stage, immunohistochemistry) PMID:14960613
- Hip14 (Huntingtin-interacting protein 14): (wandering third instar larval stage, in situ reporter) PMID:18158335
- Nrx-1 (Neurexin 1): (third instar larval stage, immunohistochemistry) PMID:17785181
- par-6 (par-6): (third instar larval stage, immunohistochemistry) PMID:15157419
- spas (spastin): (wandering third instar larval stage, immunohistochemistry) PMID:15242610
- Synj (Synaptojanin): (third instar larval stage, immunohistochemistry) PMID:14622578
- Tip60 (Tat interactive protein 60kDa): (third instar larval stage, immunohistochemistry) PMID:22046262

Further genes annotated to more specific terms (17):
Pak Octbeta1R par-1 WASp Burs cact nwk unc-13 Syx18 Nlg2 stau CadN Cadps wg gbb dl Cbp53E

Structure: NMJ bouton
Any bouton (FBbt:00005116) that is part of some neuromuscular junction (FBbt:00005142).
Identifier: FBbt:00005838
Synonyms: neuromuscular junction bouton
Parent terms: is a bouton; part of neuromuscular junction
Child terms with annotated genes: type I bouton (15); type II bouton (2); type III bouton (3)
